Organism: Rattus norvegicus
Source: miEAA, miRWalk GO mature

microRNAs (12):
- rno-let-7a-5p
- rno-miR-124-3p
- rno-miR-18a-5p
- rno-miR-190a-5p
- rno-miR-200a-3p
- rno-miR-200b-3p
- rno-miR-200c-3p
- rno-miR-30a-5p
- rno-miR-30c-5p
- rno-miR-338-3p
- rno-miR-383-5p
- rno-miR-429

microRNA set: GO0070888 e box binding
